# retinol isomerase activity

Organism: Homo sapiens
Source: Gene Ontology annotations
Aspect: molecular function
Evidence codes: IBA biological aspect of ancestor; IDA direct assay; IEA electronic annotation

Catalysis of the reaction: all-trans-retinol = 11-cis-retinol.

Genes annotated directly (2):
- DEGS1 (delta 4-desaturase, sphingolipid 1): enables, IDA PMID:23143414; IEA
- RPE65 (retinoid isomerohydrolase RPE65): enables, IBA

Identifier: GO:0050251
Synonyms: all-trans-retinol 11-cis-trans-isomerase activity; all-trans-retinol isomerase activity
Parent terms: is a cis-trans isomerase activity
